GO term: response to magnesium ion
Species: Mus musculus
Database: Gene Ontology annotations
Description: Any process that results in a change in state or activity of a cell or an organism (in terms of movement, secretion, enzyme production, gene expression, etc.) as a result of a magnesium ion stimulus.
Identifier: GO:0032026
Parent terms: is a response to metal ion
Child terms with annotated genes: cellular response to magnesium ion (8)
Aspect: biological process
Evidence codes: IDA direct assay; IEA electronic annotation; IGI genetic interaction; IMP mutant phenotype; ISO sequence orthology; ISS sequence or structural similarity

Genes annotated directly (6):
- Abcc6 (ATP-binding cassette, sub-family C member 6): involved in, IGI with Abcc6 (part of inhibition of non-skeletal tissue mineralization; occurs in metanephros) PMID:24732453; IGI with Enpp1 (part of inhibition of non-skeletal tissue mineralization; occurs in metanephros) PMID:24732453; IMP (part of inhibition of non-skeletal tissue mineralization; occurs in metanephros) PMID:24732453
- Allc (allantoicase): acts upstream of or within, IDA PMID:11852104
- Enpp1 (ectonucleotide pyrophosphatase/phosphodiesterase 1): involved in, IMP (part of adult walking behavior; part of determination of adult lifespan; part of inhibition of non-skeletal tissue mineralization; occurs in skeletal joint) PMID:23798568; IGI with Abcc6 (part of inhibition of non-skeletal tissue mineralization; occurs in metanephros) PMID:24732453; IGI with Enpp1 (part of inhibition of non-skeletal tissue mineralization; occurs in metanephros) PMID:24732453; IMP (part of inhibition of non-skeletal tissue mineralization; occurs in metanephros) PMID:24732453; 1 more
- Entpd6 (ectonucleoside triphosphate diphosphohydrolase 6): involved in, ISO; IEA
- Kcnip3 (Kv channel interacting protein 3, calsenilin): involved in, IMP PMID:15746104
- Ryr2 (ryanodine receptor 2, cardiac): involved in, ISO; IEA

Genes annotated directly: involved in, ISO (4):
Cnga3, Snca, Plcg2, Thbs1

Genes annotated directly: involved in, IEA (4):
- Bmp6 (bone morphogenetic protein 6)
- Cd14 (CD14 antigen)
- Ccnd1 (cyclin D1)
- Mdm2 (MDM2 proto-oncogene)

Shown not to apply (1):
- D2hgdh (D-2-hydroxyglutarate dehydrogenase): involved in, ISS PMID:15070399

Further genes annotated to more specific terms (8):
- Ank3 (ankyrin 3, epithelial)
- Fbp1 (fructose bisphosphatase 1)
- Kcna1 (potassium voltage-gated channel, shaker-related subfamily, member 1)
- Kcnj1 (potassium inwardly-rectifying channel, subfamily J, member 1)
- Ryr3 (ryanodine receptor 3)
- Slc41a1 (solute carrier family 41, member 1)
- Slfn14 (schlafen 14)
- Smpd3 (sphingomyelin phosphodiesterase 3, neutral)
